# substance-related disorder

Organism: Drosophila melanogaster
Source: Alliance of Genome Resources disease annotations
Further genes annotated only to more specific terms: 411
Evidence codes: IEA electronic annotation

A disease of mental health involving the abuse or dependence on a substance that is ingested in order to produce a high, alter one's senses, or otherwise affect functioning.

Associated genes (75):
- 5-HT2B (5-hydroxytryptamine (serotonin) receptor 2B): implicated via orthology, IEA based on Htr2c (Rno)
- Ace (Acetylcholine esterase): marker via orthology, IEA based on Ache (Rno)
- Aldh (Aldehyde dehydrogenase): implicated via orthology, IEA based on ALDH2 (Hsa)
- AstA-R1 (Allatostatin A receptor 1): implicated via orthology, IEA based on GALR1 (Hsa)
- AstA-R2 (Allatostatin A receptor 2): implicated via orthology, IEA based on GALR1 (Hsa)
- AstC-R2 (Allatostatin C receptor 2): implicated via orthology, IEA based on OPRL1 (Hsa), Oprk1 (Rno) | marker via orthology, IEA based on Oprk1 (Rno), Oprl1 (Rno)
- Awh (Arrowhead): marker via orthology, IEA based on Lhx8 (Rno)
- cact (cactus): marker via orthology, IEA based on Nfkbia (Rno)
- CAH1 (Carbonic anhydrase 1): marker via orthology, IEA based on Ca3 (Rno)
- CAH3 (Carbonic anhydrase 3): marker via orthology, IEA based on Ca3 (Rno)
- CCAP-R (Crustacean cardioactive peptide receptor): marker via orthology, IEA based on Npsr1 (Rno)
- CG15537 (uncharacterized protein): implicated via orthology, IEA based on CRHBP (Hsa)
- CG6293 (uncharacterized protein): marker via orthology, IEA based on Slc23a2 (Rno)
- CG7882 (uncharacterized protein): implicated via orthology, IEA based on Slc2a1 (Rno)
- CG7900 (uncharacterized protein): implicated via orthology, IEA based on FAAH (Hsa)
- CG7910 (uncharacterized protein): implicated via orthology, IEA based on FAAH (Hsa)
- CG8916 (uncharacterized protein): marker via orthology, IEA based on Gabra1 (Rno), Gabra2 (Rno), Gabra3 (Rno), Gabra6 (Rno)
- ChAT (Choline acetyltransferase): marker via orthology, IEA based on Chat (Rno)
- Cyp303a1 (Cytochrome P450 303a1): marker via orthology, IEA based on Cyp2e1 (Rno) | implicated via orthology, IEA based on CYP2E1 (Hsa)
- Cyp304a1 (Cytochrome P450 304a1): marker via orthology, IEA based on Cyp2e1 (Rno)
- Cyp305a1 (Cytochrome P450 305a1): marker via orthology, IEA based on Cyp2e1 (Rno)
- Dcp-1 (Death caspase-1): marker via orthology, IEA based on Casp3 (Rno)
- Decay (Death executioner caspase related to Apopain/Yama): marker via orthology, IEA based on Casp3 (Rno)
- Dh44-R1 (Diuretic hormone 44 receptor 1): marker via orthology, IEA based on Crhr1 (Rno)
- Dh44-R2 (Diuretic hormone 44 receptor 2): marker via orthology, IEA based on Crhr1 (Rno)
- Dif (Dorsal-related immunity factor): marker via orthology, IEA based on Rela (Rno)
- dl (dorsal): marker via orthology, IEA based on Rela (Rno)
- Dop1R1 (Dopamine 1-like receptor 1): marker via orthology, IEA based on Drd1 (Rno)
- Dop2R (Dopamine 2-like receptor): implicated via orthology, IEA based on Drd2 (Rno) | marker via orthology, IEA based on Drd2 (Rno), Drd3 (Rno)
- Drice (Death related ICE-like caspase): marker via orthology, IEA based on Casp3 (Rno)
- Drip (drip): marker via orthology, IEA based on Aqp4 (Rno)
- Dsp1 (Dorsal switch protein 1): marker via orthology, IEA based on Hmgb1 (Rno)
- Eglp1 (Entomoglyceroporin 1): marker via orthology, IEA based on Aqp4 (Rno)
- Eglp2 (Entomoglyceroporin 2): marker via orthology, IEA based on Aqp4 (Rno)
- Eglp3 (Entomoglyceroporin 3): marker via orthology, IEA based on Aqp4 (Rno)
- Eglp4 (Entomoglyceroporin 4): marker via orthology, IEA based on Aqp4 (Rno)
- Fdh (Formaldehyde dehydrogenase): marker via orthology, IEA based on Adh1c (Rno), Adh4 (Rno)
- G9a (G9a): marker via orthology, IEA based on Ehmt2 (Rno)
- Gabat (gamma-aminobutyric acid transaminase): implicated via orthology, IEA based on Abat (Rno)
- gb (genderblind): implicated via orthology, IEA based on Slc7a11 (Rno)
- Glut1 (Glucose transporter 1): implicated via orthology, IEA based on Slc2a1 (Rno)
- Gprk1 (G protein-coupled receptor kinase 1): marker via orthology, IEA based on GRK2 (Hsa), GRK3 (Hsa)
- Gprk2 (G protein-coupled receptor kinase 2): marker via orthology, IEA based on GRK5 (Hsa)
- Gpxl (Glutathione peroxidase-like): marker via orthology, IEA based on Gpx4 (Rno)
- Grd (Glycine receptor): marker via orthology, IEA based on Gabra3 (Rno)
- gskt (gasket): implicated via orthology, IEA based on Gsk3b (Rno)
- Gtpx (Glutathione peroxidase homolog with thioredoxin peroxidase activity): marker via orthology, IEA based on Gpx4 (Rno)
- HDAC1 (Histone deacetylase 1): marker via orthology, IEA based on Hdac1 (Rno)
- iPLA2-VIA (calcium-independent phospholipase A2 VIA): marker via orthology, IEA based on Pla2g6 (Rno)
- Jra (Jun-related antigen): marker via orthology, IEA based on Jun (Rno)
- kay (kayak): marker via orthology, IEA based on Fos (Rno)
- mGluR (metabotropic Glutamate Receptor): implicated via orthology, IEA based on Grm2 (Rno)
- mt:CoII (mitochondrial Cytochrome c oxidase subunit II): marker via orthology, IEA based on Mt-co2 (Rno)
- Myd88 (Myd88): marker via orthology, IEA based on Myd88 (Rno)
- nAChRalpha5 (nicotinic Acetylcholine Receptor alpha5): marker via orthology, IEA based on Chrna7 (Rno)
- nAChRalpha6 (nicotinic Acetylcholine Receptor alpha6): marker via orthology, IEA based on Chrna7 (Rno)
- nAChRalpha7 (nicotinic Acetylcholine Receptor alpha7): marker via orthology, IEA based on Chrna7 (Rno)
- Nurf-38 (Nucleosome remodeling factor - 38kD): implicated via orthology, IEA based on PPA2 (Hsa)
- Parp1 (Poly-(ADP-ribose) polymerase 1): marker via orthology, IEA based on Parp1 (Rno)
- per (period): marker via orthology, IEA based on PER2 (Hsa)
- phtm (phantom): implicated via orthology, IEA based on CYP2E1 (Hsa) | marker via orthology, IEA based on Cyp2e1 (Rno)
- Pten (Phosphatase and tensin homolog): implicated via orthology, IEA based on Pten (Rno)
- SerT (Serotonin transporter): implicated via orthology, IEA based on SLC6A4 (Hsa)
- sgg (shaggy): implicated via orthology, IEA based on Gsk3b (Rno)
- Sirt1 (Sirtuin 1): marker via orthology, IEA based on Sirt1 (Rno)
- slo (slowpoke): implicated, CEA (TI{TI}slo<Δ6b>) PMID:24086565
- sr (stripe): marker via orthology, IEA based on Egr1 (Rno)
- sut2 (sugar transporter 2): implicated via orthology, IEA based on Slc2a1 (Rno)
- Tehao (tehao): marker via orthology, IEA based on Tlr4 (Rno)
- Tl (Toll): marker via orthology, IEA based on Tlr4 (Rno)
- Tollo (tollo): marker via orthology, IEA based on Tlr4 (Rno)
- Trhn (Tryptophan hydroxylase neuronal): implicated via orthology, IEA based on TPH2 (Hsa)
- tsr (twinstar): marker via orthology, IEA based on Cfl1 (Rno)
- VAChT (Vesicular acetylcholine transporter): marker via orthology, IEA based on Slc18a3 (Rno)
- Vmat (Vesicular monoamine transporter): marker via orthology, IEA based on Slc18a2 (Rno)

Identifier: DOID:303
Synonyms: organic mental disorders, substance induced; PSAB; substance-related disorders; substance use disorder; substance use disorders
Parent terms: is a disease of mental health; is a Chemically-Induced Disorders
Child terms with annotated genes: withdrawal disorder (54); substance abuse (211); substance-induced psychosis (60); Alcohol-Related Disorders (397); Narcotic-Related Disorders (69); Cocaine-Related Disorders (59); neonatal abstinence syndrome (5); substance dependence (210)
